riboflavin binding
Mus musculus, Gene Ontology annotations

Binding to riboflavin.

Identifier: GO:1902444
Parent terms: is a anion binding; is a heterocyclic compound binding
Aspect: molecular function
Evidence codes: IBA biological aspect of ancestor; IDA direct assay

Genes annotated directly (1):
- Rtbdn (retbindin): enables, IDA PMID:25542898; IBA
